Disease: kyphosis
Species: Danio rerio
Database: Alliance of Genome Resources disease annotations
Description: A bone structure disease that has material basis in an abnormal curvature located in vertebral column.
Identifier: DOID:4667
Synonyms: kyphoses; kyphosis deformity of spine
Parent terms: is a Spinal Curvatures
Child terms with annotated genes: Kahrizi syndrome (1); parastremmatic dwarfism (1); Scheuermann's disease (4); Kyphoscoliosis (1)
Evidence codes: IEA electronic annotation

Associated genes (1):
- elp1 (elongator acetyltransferase complex subunit 1): implicated via orthology, IEA based on ELP1 (Hsa)

Further genes annotated to more specific terms (7):
clec3ba clec3bb fkbp14 nfixa nfixb srd5a3 trpv4
